Cell type: Pericytes, Pituitary
Species: Mus musculus
Database: singleCellBase
Papers: Pioneer and nonpioneer factor cooperation drives lineage specific chromatin opening
Tissue: Pituitary

Markers, PMID 31444346 (1):
- Dcn (decorin)
